DMRT2 (doublesex and mab-3 related transcription factor 2)
Homo sapiens, ChEA3, Enrichr query co-occurrence library

Content: the 300 genes that most often appear with the factor in gene lists submitted for enrichment analysis

Co-occurring genes (299):
DLEC1, CXCL10, OSER1, PTP4A3, EGR2, FOS, EGR1, AURKB, NPRL3, DDR2, LPL, PLPPR3, TWIST1, PENK, ZBTB16, KLF4, BHLHE40, NTRK2, EGR3, PPARG, TINAGL1, EBF1, FMO4, PCDHB16, ATF3,
IGF1, CXXC1, PDK4, POLR2D, LGALS12, ADM, ID4, CYP26B1, MEIS2, LPAR1, CCN1, MAFB, IGFBP5, SERPINB8, APOD, EBF3, ENPP2, PTGS2, HOOK2, CD36, APCDD1, MME, BMP2, SFRP1, TGFBR3,
MEST, CHRDL1, RGS18, GATA3, SOX9, NPTX2, ALDH1A1, DUSP6, IGFBP3, MRTFA, EDNRB, KIT, EFEMP1, LRIG1, TBX15, AGTR1, MEOX2, MMP9, HOXA5, CYP1B1, LEF1, KIF26B, SFRP2, VSIG2, COL12A1,
POPDC1, PLPP3, PXDN, PCOLCE2, GHR, ANGPTL4, ADAMTS1, CXCL12, CDH19, PITX2, SIX1, SMOC2, MGLL, EBF2, LHX2, MECOM, FOSB, FOXA1, FAM107A, SOX2, NFIB, COL5A1, AKAP12, RSPO3, ALDH1A3,
LGALSL, FN1, SLIT2, VCAN, MLF2, GPC3, FANCA, NCOA3, CCN2, HHAT, G0S2, CACNA1A, ANXA1, MEIS1, ADH7, SGK3, PTPRZ1, GDF10, CAV1, DUSP4, FST, DUSP12, CIDEA, CDKN1A, RASD1,
CCND2, OSR2, PRRX1, IRX3, IGFBP6, NR4A2, SGK1, GPX3, FLRT2, KANK1, SULF1, ANK1, COL1A1, PCDH17, CDO1, NPPC, NNAT, CADPS2, SCARA5, PSMA7, NR4A3, DMRT3, PAMR1, MATN2, EMX2,
CXCR4, DCN, HOXC8, CDH2, FZD9, VGLL3, RGS2, FOXC1, IRS2, PPARGC1A, ESRRG, ZIC1, ESR1, PITX1, PAEP, PROX1, GREM1, SVEP1, LHFPL3, TMEM100, SOX11, NRN1, ZEB2, CA3, ADAMTS5,
POSTN, LOXL2, RUNX1T1, TAC1, OGN, WT1, BMPER, CFD, CXCL14, PDZD2, ONECUT2, PTX3, ALDH1A2, DGAT2, ACVR1C, CPA4, TXNIP, ARNT2, GJB2, ZFHX4, PDGFRA, C3, IL33, SHISA2, SLC22A3,
SHOX2, PLXNA1, FOXQ1, EYA4, MEOX1, NR4A1, DDX11, DLX2, HOXD10, SEMA6D, PTN, EGFR, IL6, NR3C2, TFAP2A, CACHD1, COL1A2, GDF15, HOOK1, SLC7A10, EPAS1, SLC38A4, PLIN4, ITIH5, CXCL13,
SOX5, INHBA, BCL6, HOXC10, HOXA7, THBS1, MKI67, SLC4A4, SOD3, BCL11A, IRX2, CEBPD, EN1, NFIA, NR2F2, COL4A1, GFRA1, EYA2, NTF3, SOCS2, WIF1, CELSR1, THBS2, RND3, PXMP2,
GAS1, PI16, DPT, PTH1R, TBX2, TESC, PCDH7, CLSTN2, CRYAB, DPYSL2, CPM, HOXD8, PTGER3, FGF13, RBP7, RGMA, TGFBI, ADRB2, ATOH8, CADM1, BCL11B, DKK2, EN2, MAF, OTX1,
MEF2C, NELL2, MAMDC2, GSN, CCDC3, TNC, HOXA9, CDH11, ABTB3, UNC5B, NFIL3, NR2F1, RUNX1, LAMC2, ARHGAP20, TMEM47, SLIT1, C1QTNF1, CACNA2D3, CCDC80, NMNAT2, COL3A1, PCDH18, CHEK2
